Organism: Homo sapiens
Source: KEA3, mentha library
Content: binding partners from mentha

Interacting proteins (23):
USP46, CRYL1, NUDCD3, BAG2, STIP1, PPP1CC, HSP90AB1, LRPPRC, PPP1CA, MATR3, PSMC3, PSMD2, EWSR1, TKT, PALM2AKAP2, MDM4, TRAP1, AARSD1, CDC37, ARRB2, CACYBP, MLF1, CROT

Kinase: EIF2AK4 (eukaryotic translation initiation factor 2 alpha kinase 4)
